Gene set: Osteophyte
Species: Homo sapiens
Database: Harmonizome dataset DisGeNET Gene-Disease Associations
Description: A small, abnormal bony outgrowth. (BRENDA Tissue and Enzyme Source Ontology, BTO_0005219)
Link: https://www.disgenet.org/browser/0/1/0/C1956089
Set type: disease
Association: gene-disease associations curated from genetic association studies
Measurement: genetic association by data aggregation from genome-wide association and other genetic association studies

Genes (89):
ACLY, ADAM15, ADH1B, ASPN, BEST1, BMP2, CAPG, CCL17, CCL2, CCN2, CCR2, CD14, CD163, CD44, CD46, CD68, CMC1, COL2A1, CPB1, CPB2, CRP, CTNNB1, CTSB, CTSK, CXCL8,
DKK1, DMD, DOT1L, EGF, F2RL1, FGF2, FOS, FOXP3, FTH1, GADD45B, GH1, GNAQ, HAPLN1, HDAC4, HSPA14, HSPD1, HSPG2, IGF1, IL17A, IL1B, IL6, ITGAM, JAK2, KL, LBP,
LEP, MATN3, MINK1, MMP13, MMP3, MT-CO2, NCF1, NGF, PEDS1, PEDS1-UBE2V1, PIP, PPP1R2C, PRG4, RREB1, RSPO3, RUNX2, SLC25A32, SOCS3, SOST, SPP1, STAT3, TGFB1, TGFB2, TGFB3, THBS1,
THBS2, TNF, TNFRSF11B, TUFT1, UBE2V1, UCMA, VDR, VEGFA, WNT10B, ZNF253, ZNF436, ZNF569, ZNF629, ZNF763
